Lake Victoria marburgvirus - Angola2005: curated Gene Ontology annotations
Source: UniProt-GOA
Evidence codes: IPI physical interaction; ISS sequence or structural similarity

negative stranded viral RNA replication (biological process, GO:0039689)
- L (RNA-directed RNA polymerase L): involved in, ISS

negative stranded viral RNA transcription (biological process, GO:0039697)
- L: involved in, ISS

host cell cytoplasm (cellular component, GO:0030430)
- VP35 (Polymerase cofactor VP35): located in, ISS

host cell endomembrane system (cellular component, GO:0033645)
- VP40 (Matrix protein VP40): located in, ISS

host cell late endosome membrane (cellular component, GO:0044185)
- VP40: located in, ISS

host cell plasma membrane (cellular component, GO:0020002)
- VP40: located in, ISS
- GP (Envelope glycoprotein): located in, ISS

virion membrane (cellular component, GO:0055036)
- VP40: located in, ISS
- GP: located in, ISS

GTPase activity (molecular function, GO:0003924)
- L: enables, ISS

protein binding (molecular function, GO:0005515)
- VP40: enables, IPI with UniProtKB:Q96J02 PMID:37100772
